Organism: Homo sapiens
Source: miEAA, miRPathDB GO Cellular component mature

microRNAs (1):
hsa-miR-3928-3p

microRNA set: MHC class II protein complex
